# Pyruvate metabolism

Organism: Caenorhabditis elegans
Source: WormEnrichr library KEGG 2019
Set type: genes taking part in a curated pathway

Genes (29):
- acs-19 (Acetyl-coenzyme A synthetase)
- alh-1 (Aldehyde dehydrogenase domain-containing protein;aldehyde dehydrogenase (NAD(+)))
- alh-11 (Aldehyde dehydrogenase domain-containing protein)
- alh-12 (Aldehyde dehydrogenase domain-containing protein)
- alh-2 (Aldehyde dehydrogenase domain-containing protein)
- alh-4 (Aldehyde dehydrogenase)
- alh-5 (Aldehyde dehydrogenase)
- alh-9 (Putative aldehyde dehydrogenase family 7 member A1 homolog)
- dlat-1 (Dihydrolipoyllysine-residue acetyltransferase component of pyruvate dehydrogenase complex, mitochondrial)
- dlat-2 (2-oxoacid dehydrogenase acyltransferase catalytic domain-containing protein)
- dld-1 (Dihydrolipoyl dehydrogenase, mitochondrial)
- F32D8.12 (D-lactate dehydrogenase (cytochrome))
- fum-1 (putative fumarate hydratase, mitochondrial)
- icl-1 (Malate synthase)
- kat-1 (Acetyl-CoA acetyltransferase homolog, mitochondrial)
- ldh-1 (L-lactate dehydrogenase)
- mdh-1 (Malate dehydrogenase, cytoplasmic)
- mdh-2 (Malate dehydrogenase, mitochondrial)
- men-1 (Malic enzyme)
- pck-1 (Phosphoenolpyruvate carboxykinase)
- pck-2 (Phosphoenolpyruvate carboxykinase)
- pdha-1 (Pyruvate dehydrogenase E1 component subunit alpha;putative pyruvate dehydrogenase E1 component subunit alpha, mitochondrial)
- pdhb-1 (Pyruvate dehydrogenase E1 component subunit beta, mitochondrial)
- pod-2 (acetyl-CoA carboxylase;biotin carboxylase)
- pyc-1 (Pyruvate carboxylase 1;Pyruvate carboxylase subunit B)
- pyk-1 (Pyruvate kinase)
- pyk-2 (Pyruvate kinase)
- T02G5.7 (Acetyl-CoA C-acetyltransferase)
- Y17G7B.3 (hydroxyacylglutathione hydrolase)
